fear response
Canis lupus familiaris, Gene Ontology annotations

The response of an organism to a perceived external threat.

Identifier: GO:0042596
Synonyms: physiological fear response
Parent terms: is a multicellular organismal response to stress
Child terms with annotated genes: behavioral fear response (5)
Aspect: biological process
Evidence codes: IEA electronic annotation

Genes annotated directly (1):
- CRHR1 (corticotropin releasing hormone receptor 1): involved in, IEA

Further genes annotated to more specific terms (5):
- A0A8I3MY88
- HTR1A (5-hydroxytryptamine receptor 1A)
- HTR2C (5-hydroxytryptamine receptor 2C)
- LOC119878376 (trace amine-associated receptor 4)
- MAPK8IP2 (mitogen-activated protein kinase 8 interacting protein 2)
